# TUFT1

Organism: Homo sapiens
Source: miEAA, NPInter mature

microRNAs (13):
- hsa-miR-145-3p
- hsa-miR-19a-3p
- hsa-miR-19b-1-5p
- hsa-miR-19b-2-5p
- hsa-miR-2052
- hsa-miR-337-3p
- hsa-miR-4320
- hsa-miR-449b-3p
- hsa-miR-541-3p
- hsa-miR-604
- hsa-miR-624-3p
- hsa-miR-647
- hsa-miR-93-3p
